# nucleotide biosynthetic process (GO:0009165)

Organism: Caenorhabditis elegans
Source: WormEnrichr library GO Biological Process 2018
Set type: genes annotated to a Gene Ontology biological process

Genes (32):
gcy-5, gcy-14, gcy-1, daf-11, gcy-23, gcy-25, F19G12.2, rnr-1, gcy-27, gcy-4, gcy-18, gcy-12, gcy-2, gcy-13, prps-1, gcy-17, rnr-2, gcy-28, gcy-22, gcy-20, gcy-21, gcy-9, gcy-19, gcy-8, gcy-3,
gcy-15, F54H12.2, gcy-29, W04G3.5, gcy-7, gcy-6, gcy-11
